Organism: Homo sapiens
Source: Harmonizome dataset DGIdb Drug Targets 2026
Set type: drug
Association: protein-drug associations by data aggregation and curation
Measurement: association by data aggregation

Genes (9):
- CYB5R4 (cytochrome b5 reductase 4)
- CYB5R2 (cytochrome b5 reductase 2)
- CYB5R1 (cytochrome b5 reductase 1)
- GC (GC vitamin D binding protein)
- NPR1 (natriuretic peptide receptor 1)
- CYB5R3 (cytochrome b5 reductase 3)
- GUCY1A1 (guanylate cyclase 1 soluble subunit alpha 1)
- GUCY1B1 (guanylate cyclase 1 soluble subunit beta 1)
- GUCY1A2 (guanylate cyclase 1 soluble subunit alpha 2)

Gene set: ISOSORBIDE MONONITRATE
A glucitol derivative that has formula C6H9NO6. (Chemical Entities of Biological Interest Ontology, CHEBI_6062)
Link: https://dgidb.org/results?searchType=drug&searchTerms=ISOSORBIDE MONONITRATE
